GO term: postsynaptic density protein 95 clustering
Species: Canis lupus familiaris
Database: Gene Ontology annotations
Description: The clustering process in which postsynaptic density protein 95 (PSD-95) molecules are localized to distinct domains in the cell membrane. PSD-95 is mostly located in the post synaptic density of neurons, and is involved in anchoring synaptic proteins.
Identifier: GO:0097119
Synonyms: Dlg4 clustering; post-synaptic density protein 95 clustering; PSD-95 clustering
Parent terms: is a protein localization to membrane; part of postsynaptic membrane organization; part of postsynaptic density organization
Aspect: biological process
Evidence codes: IEA electronic annotation

Genes annotated directly (3):
- LRRC4 (leucine rich repeat containing 4): involved in, IEA
- NLGN1 (neuroligin 1): involved in, IEA
- NLGN2 (neuroligin 2): involved in, IEA
